HCC15_LUNG
Homo sapiens, Harmonizome dataset CCLE Cell Line Proteomics

Lung Squamous Cell Carcinoma cell line (Cancer Cell Line Encyclopedia)

Link: https://depmap.org/portal/cell_line/HCC15_LUNG
Set type: cell line
Association: gene-cell line associations by differential expression of genes across cell lines
Measurement: protein expression by mass spectrometry

Genes (306):
CHMP4C, TUT1, IFRD2, PTTG1, KCTD10, SHFL, ANKS1B, PELI3, TAF1B, COX18, HNRNPC, HLA-C, UQCRQ, HMGN1, STARD3, NOP10, TANGO6, HABP4, PRR12, FHIP2B, PTPRK, RALGPS2, VTN, CHCHD4, CGREF1,
TNFSF13B, LRRC8B, SEC11C, ZFP36L2, CEP120, TSPAN8, HOMER2, WBP4, SLC7A2, NCOR2, CFAP97, NKIRAS2, SFSWAP, POF1B, DHX33, CCDC71L, SNAP25, MUC1, SKA1, MRI1, SLC16A2, ATP6V1C1, PCDH1, RTEL1, NEFM,
SMYD4, MAP3K7, PBX2P1, NHEJ1, SARS2, ANXA4, MYBL2, C3, ERCC6L, VDAC3, SCLT1, HINT1, PSMD10, TRPC4, MAP2K1, OXSM, RIOK2, FKBP4, CALCOCO1, PPIL2, UBE2C, MAP7D3, MAGEA8, TSEN2, GTF2A1,
KLHDC2, F8, VHL, NACA4P, RPL10, ANKRD30A, APEX1, RMI2, TNIP2, STON2, TMX3, TPM3, CLN8, IDH2, CEP63, RAP2B, TAX1BP1, SIRT5, RPS2, TRIM8, FAU, BHLHE41, CHML, LSM8, KPNA3,
PHLDA3, ERLEC1, RAB3GAP2, ERAL1, SNX24, ZNF318, COL4A5, ABCC4, ARL15, TMUB1, MCTP2, CALCOCO2, RPL3, BUB1, FCHSD1, GMPS, SNTB2, MARS1, DHCR24, CRYBG3, TMEM41B, COX7B, RPS3, TRMT2B, DVL3,
FMNL3, SACK1B, ITPKA, MRPS14, CES1, PIGK, CEACAM6, FLI1, MGMT, UBXN2B, TUBB4B, TYW5, RPS10, POMK, PARD6G, CD274, PAK3, NXT1, ELL, NDUFV3, RBBP7, TIAM2, MZT2A, GOLGA3, NIPSNAP1,
WDR43, VAMP4, RTF2, GPS2, FBXO11, STRN3, DNAJC8, CCDC124, OSBP2, ZC3H7A, MCM8, RYBP, LRRC59, PBK, NUP210, ARNT, RPRD2, ETV3, TSTD1, HMGB1, TGFB1I1, AGO4, FRK, ENY2, ZZZ3,
POLL, E2F5, CCAR1, PLEKHG2, FSTL1, URGCP, IQSEC1, LRWD1, PHF5A, STAG2, DNAJC19, HDAC6, ATAD2, UBAP2L, PIGQ, BICRA, PCNP, FCF1, UNC45A, RAB35, ST14, DCAF13, NARF, CCDC50, RRP15,
HOMER3, SLC23A2, RBM18, LRP4, KANK2, TNRC6C, UGGT2, INTS15, NDOR1, SCAF8, DYSF, APOH, FRMD4A, TMEM131L, PRAF2, SPOCK1, HAUS7, RBM8A, FDXR, SPEN, THOC7, SIPA1L1, SMARCAL1, SRSF11, SLC39A10,
CPSF1, ALDH1A2, DDR1, DHPS, ALG6, MCRS1, RPAP3, ANGEL1, BTK, ZKSCAN8, COBLL1, PYM1, RAMAC, HIBCH, RMI1, SENP5, TCEAL4, FXR2, CTSA, ZC3H12C, CLSTN1, MAPKAPK2, GTF3C4, LRRFIP2, RBBP6,
APOBR, LYRM1, ITPKC, TXNRD2, LETM1, MRPS16, MDM2, FKBP7, HOOK1, ACP3, HMG20A, NUDT22, PRPF3, EIF3E, WRAP53, ICE1, ANKRD22, UBE2R2, MARCHF7, VCAN, INTS12, NDUFA6, TM7SF2, SNX12, AVL9,
TMEM208, ADSS2, RGP1, INTS8, PTPN18, MTMR2, ARFIP1, FRMD6, RBMS2, RENBP, NCBP2, POLR3E, HGSNAT, RAB4A, AIRIM, RAP2A, PDHX, NKTR, FREM2, PPM1E, ILF3, DNM1, GOLGA1, RNF2, VSIG10,
ZBTB11, BRD8, STEAP2, SASH3, RBMXL1, MAGOHB
